GO term: integrin alphav-beta5 complex
Species: Bos taurus
Database: Gene Ontology annotations
Description: An integrin complex that comprises one alphav subunit and one beta5 subunit.
Identifier: GO:0034684
Synonyms: alphav-beta5 integrin complex
Parent terms: is a integrin complex
Aspect: cellular component
Evidence codes: IEA electronic annotation

Genes annotated directly (2):
- ITGB5 (integrin subunit beta 5): part of, IEA
- ITGAV (integrin subunit alpha V): part of, IEA
